Organism: Homo sapiens
Source: ChEA3 tissue library, retina
Content: genes co-expressed with the factor in samples of this tissue

Co-expressed genes (300):
ZNF182, ZNF320, PHF8, AP000347.2, PANK2, ZNF234, ZNF224, ZNF587, DZANK1, KRABD4, ZNF419, ZNF235, NPIPB5, HDAC8, ZNF813, ERVK3-1, ZNF558, PPP4R1L, RGL4, WDR59, ZNF587B, TAF1, FAM156A, EIF4ENIF1, NPIPB4,
ZNF133, SYNRG, ZNF155, ZNF814, ZNF8, ZNF765, ZNF836, SETD4, ZNF266, CARD8, DHX35, NUMB, PHACTR4, TTI1, RALGAPA2, OGT, ZNF225, RPRD1B, CBFA2T2, ACTR5, JADE3, ZNF552, ZNF83, CDK12, CXorf38,
ZNF28, RALGAPB, ASXL1, ZNF567, PHAF1, NCBP3, LINC02210, GSDMB, PLCXD1, ZNF334, ZNF674, ZNF613, CEP89, METTL16, SPRY3, PEX26, PLEKHG2, ZNF45, TTLL3, HEMK2, RBM39, MED12, ASCC1, SRRD, ZNF284,
SRGAP1, ZNF530, WT1, SFI1, LY6G5B, LIPC, UFD1, ZC3H12B, ADNP, PKNOX1, ITGB1BP2, ZNF137P, MACROD2, ZNF549, L3MBTL1, ZNF7, DDX27, NBPF1, FAM227A, CASK, ZNF599, CSNK2A2, CCDC57, NFATC2IP, ZNF114,
ZNF70, RP11-231C14.4, CMC2, NCOA6, ZNF227, SMC1A, ZNF766, C5orf22, PAXIP1, ZNF347, NPIPA1, ZBTB35, ZNF716, ZNF614, TXNL4B, ZNF551, SYTL4, PIK3C3, DPF2, SNX1, MCM8, UTP6, SLC5A4, ZNF701, SMYD4,
DRICH1, CRYZL1, TNFSF15, ARMCX4, PTGES3L, TGIF2, RNF213, CBY1, ZNF264, MAVS, UQCC1, NKRF, EPN2, ZNF226, CASP8, SRSF6, GOLGA2P5, ZNF337, IST1, ZNF230, GGNBP2, THOC2, RSPRY1, TMEM40, TLR2,
MIA, ZNF840P, PAK1, ZNF160, NUGGC, MRTFB, RRP7BP, ZNF426, PABPC1L, RIBC2, ZNF431, CRLS1, DNAJC7, ZNF468, PRDM15, MORC2, RAE1, PHF6, MTCL2, USP4, TPM3P9, CDK5RAP1, IPO5P1, ATP7A, ZNF473,
DEPDC5, NCOA3, TTC28, SPACA6, DUSP18, ZNF81, ZNF548, CREB5, STAG3L3, ZNF417, LAMP3, ZNF529, PPHLN1, NPIPB3, USP41P, NFAT5, MED14, SETD6, LAT2, CLCN5, SLFN13, NONO, NFKBIA, MCM3AP, NDUFAF5,
ZNF585A, MSL1, AC240274.1, LAS1L, ADAT1, ZNF778, NSUN4, LRRC28, SUOX, SLCO2B1, RPL7P57, TUBGCP4, SSH2, CRLF3, DROSHA, XPNPEP3, RPAIN, ZNF507, ZNF100, GCNT7, ANKFY1, ZNF550, MTND5P1, CTB-133G6.1, CTD-2542C24.2,
GOSR1, ZNF841, ZCCHC8, WASH5P, FAM217B, ZNF350, RHEX, TM2D3, HAUS5, VHL, KNOP1, BRD7, BAZ2A, PAX9, DYNC1LI2, CXCL2, CASC3, ZNF749, CTC1, GFOD2, DRC11L, TTLL9, MTND2P40, KIAA1755, CERS5,
ZNF546, ZNF649, ZNF616, RP11-64D22.5, ZNF285, C21orf91, ZNF776, HEMK1, SPIRE2, RBM28, PGPEP1, CEP95, FAM231D, CTD-2331H12.8, YIPF6, FBXL20, SLC2A7, ZNF793, ARMCX5, RAB11FIP1P1, USP25, ZNF382, ASLP1, ZNF663P, HCAR1,
ZNF562, RP11-52B19.10, RBM12, ARL10, DUXAP9, URB1, SMG1, RABL2B, ZNF430, CTA-246H3.11, ACSS1, ZFP64, CMIP, OSGEP, TBC1D20, MKNK1, CTC-512J12.7, MYSM1, STARD9, CALCOCO1, FKBP6, ZNF846, ZNF621, DHODH, IFNAR2

Transcription factor: ZNF343 (zinc finger protein 343)
